antennal lobe glomerulus VC1
Drosophila melanogaster, Alliance of Genome Resources curated wild-type expression

Ventro-central antennal lobe glomerulus of the adult antennal lobe. It lies dorsal to glomerulus VC3.

Identifier: FBbt:00003952
Synonyms: antennal glomerulus VC1
Parent terms: is a adult olfactory antennal lobe glomerulus

Genes expressed here (4):
- caps (capricious): (pupal stage, immunohistochemistry) PMID:19915565; (pupal stage, in situ reporter) PMID:19915565
- Or33c (Odorant receptor 33c): (adult stage, in situ reporter) PMID:16139209; (adult stage, in situ reporter) PMID:15748842; 2 more
- sNPF (short neuropeptide F precursor): (adult stage, immunohistochemistry) PMID:20575072; (adult stage, in situ reporter) PMID:20575072
- Or85e (Odorant receptor 85e): (adult stage, in situ reporter) PMID:15748842; (adult stage, in situ reporter) PMID:16139209; 2 more
